Organism: Rattus norvegicus
Source: Alliance of Genome Resources disease annotations
Evidence codes: IEA electronic annotation

Associated genes (1):
- Trip13 (thyroid hormone receptor interactor 13): implicated via orthology, IEA based on TRIP13 (Hsa)

Disease: mosaic variegated aneuploidy syndrome 3
A mosaic variegated aneuploidy syndrome that has material basis in homozygous mutation in the TRIP13 gene on chromosome 5p15 that results in no detectable TRIP13 protein.
Identifier: DOID:0080689
Synonyms: MVA3
Parent terms: is a autosomal recessive disease; is a mosaic variegated aneuploidy syndrome
